Organism: Homo sapiens
Source: Human Phenotype Ontology gene annotations

Genes with this phenotype in their diseases (1):
- ADGRG6 (adhesion G protein-coupled receptor G6): lethal congenital contracture syndrome 9 (OMIM:616503, 1/4)

Phenotype: Elbow extension contracture
An elbow contracture that limits the ability of the elbow joint to flex (flexion of the the elbow joint refers to bending the elbow joint to bring the hand closer to the shoulder), meaning that the elbow is fixed in an extended (straight) position.
Identifier: HP:0034393
Parent terms: is a Elbow contracture
